# Hyperinsulinism due to glutamodehydrogenase deficiency

Organism: Homo sapiens
Source: Enrichr library Rare Diseases GeneRIF Gene Lists
Set type: genes associated with a disease
Resource: https://www.ncbi.nlm.nih.gov/gene/about-generif

Genes (184):
ADIPOQ, AGTRAP, AGXT2, AHSG, ALDH2, ALMS1, ANGPT4, ANGPTL2, ANGPTL3, ANGPTL8, APLN, APOA5, APOE, APP, APPL1, AQP7, AQP9, BCL10, BDNF, BMP4, C1QTNF6, C3, CAV1, CD36, CD44,
CDKAL1, CETP, CFTR, CHN2, CIDEC, CNR1, CPEB1, CPT1A, CPT1B, CPT1C, CPT2, CREB1, CRP, CRTC3, CTNNB1, CXCL5, CYP21A2, DBH, DDAH2, DDIT3, DGKD, DGUOK, DMGDH, DPP4, ENHO,
EPHX2, ESR1, FFAR4, FGF21, FGFR4, FNDC5, FOXA2, FOXO1, FXN, GC, GCK, GCKR, GDF15, GH1, GHRH, GHRHR, GHRL, GIP, GLUD1, GRN, HADH, HAMP, HFE, HIF1A, HMOX1,
HNF1A, HNF1B, HNF4A, HSD11B1, HSD3B1, HSPD1, HTR2C, IAPP, IFNL3, IGF1, IGF2, IGFALS, IGFBP3, IGSF1, IKBKE, IL33, INHBE, INS, INSR, IRS1, IRS2, ITGAX, KHK, KLK1, LCAT,
LCN2, LEP, LEPR, LIAS, LIPA, LMNA, LONP1, LOXL2, LPIN1, LPL, LRP1, MAP3K5, MBL2, MC4R, MEN1, METRNL, MIOX, MIR492, MLXIPL, MT-TL1, MTHFR, NAT2, NLRP3, NOD2, NOS2,
NOTCH1, NR2F2, NR3C1, NR3C2, NR5A2, NRF1, NTS, P2RX7, PAPPA, PCNT, PCSK9, PIK3CA, PIK3CB, PIK3CG, PKM, PLAAT3, PLIN1, PMM2, PNPLA2, PNPLA3, POMC, PON1, PPARG, PPARGC1A, PRKCD,
PTGDS, PTH, PTPN1, PTPRF, PTPRVP, PYY, RBP4, RETN, RGN, RIPK3, SCD, SECISBP2, SERPINA1, SF3B1, SHBG, SHC1, SLC25A13, SLC5A2, SMAD3, SOAT2, SPHK1, STAT4, STING1, TFRC, TLR3,
TLR4, TRAF1, TRIM63, USF1, VASP, VDR, XBP1, XRCC4, ZMPSTE24
